Organism: Mus musculus (genes given as human orthologs)
Source: Harmonizome dataset MPO Gene-Phenotype Associations
Set type: phenotype
Association: gene-phenotype associations from phenotyping studies of knockout mice
Measurement: association by various assays depending on phenotype

Genes (122):
BGLAP, LPIN1, ANKRD26, NOS1, VLDLR, SCP2, NOS3, MYO7A, OMA1, LMF1, KCNA6, IL25, SLC37A4, MUC2, TRA2B, TXNIP, ACOT11, PPP1R3C, LDLR, PRLH, RSBN1, PLAGL2, GPIHBP1, CTH, ADIPOQ,
CPT1C, LPL, UBE2B, ALPI, OSMR, CD36, ACACB, BRD2, APOC1, PRF1, PRKCI, KDM3A, SEC61A1, GNAS, LDLRAP1, LEPR, PPARGC1B, BSCL2, TLR5, CRH, AGPAT2, NUAK2, ALDH16A1, CEBPA, SCARB1,
ABCG5, LIPI, ADCYAP1, CRTC1, AQP8, APC, RAPGEF3, TUB, SIRT3, COL18A1, AQP9, WRN, MGAT4A, G6PC1, ZEB1, LIPE, LIPG, SIK3, NOS2, OCA2, PPARD, PLSCR3, LYPD3, PPARA, MIR378A,
LAMB2, FGF21, GCK, OSBPL8, APOE, PPARG, NQO1, ALMS1, ABCA1, STEAP4, LCAT, SLC40A1, FOXA2, CPE, PLVAP, SOAT2, GPR26, EPM2A, LEP, FABP3, CAVIN1, NEIL1, CSF2, CAV1, PCMT1,
MECP2, IRS1, PRKAB2, KMT2B, IL21R, INSR, IRS2, CYP19A1, CLOCK, APOA1, CEP19, TRPC2, FTO, APOA5, ABCG8, NR1H4, LIPC, PCK1, GNA11, RRM2B, APOB, HADH

Set: increased circulating triglyceride level
greater concentration of naturally occurring esters of three fatty acids and glycerol in the blood; triglycerides are widespread in adipose tissue, commonly circulate in the blood in the form of lipoproteins, and are involved in the process of bidirectional transference of adipose fat and blood glucose with the liver (Mammalian Phenotype Ontology, MP_0001552)
Link: http://www.informatics.jax.org/searches/Phat.cgi?id=MP:0001552
